# immunodeficiency-centromeric instability-facial anomalies syndrome

Organism: Homo sapiens
Source: GenCC gene-disease validity submissions

Genes (5):
- CDCA7 (cell division cycle associated 7): supportive (autosomal recessive, Orphanet) PMID:26216346
- DNMT3B (DNA methyltransferase 3 beta): supportive (autosomal recessive, Orphanet) PMID:10588719
- HELLS (helicase, lymphoid specific): supportive (autosomal recessive, Orphanet) PMID:26216346
- UHRF1 (ubiquitin like with PHD and ring finger domains 1): limited (autosomal recessive, G2P) PMID:36458887; supportive (autosomal recessive, Orphanet) PMID:36458887
- ZBTB24 (zinc finger and BTB domain containing 24): supportive (autosomal recessive, Orphanet) PMID:21906047

Identifier: MONDO:0000133
